Organism: Caenorhabditis elegans
Source: Alliance of Genome Resources curated wild-type expression

Genes expressed here (2):
- mab-5 (Homeobox protein mab-5): (Nematoda Life Stage, immunohistochemistry) PMID:8103754
- nhr-57 (Nuclear hormone receptor family member nhr-57): (Nematoda Life Stage, in situ reporter) PMID:31126994

Structure: vulB1 posterior
Hermaphrodite vulva
Identifier: WBbt:0004434
Parent terms: is a vulB1
